# regulation of transcription by RNA polymerase II (GO:0006357)

Organism: Sus scrofa
Source: miEAA, GO Annotations indirect mature

microRNAs (1):
- ssc-miR-130b-3p
